positive regulation of autophagosome maturation
Caenorhabditis elegans, Gene Ontology annotations

Any process that activates or increases the frequency, rate or extent of autophagosome maturation.

Identifier: GO:1901098
Synonyms: activation of autophagosome maturation; positive regulation of autophagic vacuole fusion; positive regulation of autophagosome fusion; up regulation of autophagic vacuole fusion; up regulation of autophagic vacuole maturation; up regulation of autophagosome maturation
Parent terms: is a positive regulation of organelle organization; is a positive regulation of macroautophagy; is a positive regulation of protein-containing complex disassembly; is a regulation of autophagosome maturation
Regulates: positively regulates autophagosome maturation
Aspect: biological process
Evidence codes: IMP mutant phenotype

Genes annotated directly (2):
- lgg-2 (Protein lgg;Protein lgg-2): involved in, IMP PMID:24374177
- mtm-3 (Phosphatidylinositol-3,5-bisphosphate 3-phosphatase MTMR3): involved in, IMP PMID:25124690
